GO term: hard palate development
Species: Bos taurus
Database: Gene Ontology annotations
Description: The biological process whose specific outcome is the progression of the hard palate from an initial condition to its mature state. This process begins with the formation of the structure and ends with the mature structure, whatever form that may be including its natural destruction. The hard palate is the anterior portion of the palate consisting of bone and mucous membranes.
Identifier: GO:0060022
Synonyms: palatum durum development
Parent terms: is a animal gross anatomical part developmental process; part of secondary palate development
Aspect: biological process
Evidence codes: IEA electronic annotation

Genes annotated directly (1):
- FOXE1 (forkhead box E1): involved in, IEA
